EIF2AK3 (eukaryotic translation initiation factor 2 alpha kinase 3)
Homo sapiens, KEA3, HIPPIE library

Content: binding partners from HIPPIE

Interacting proteins (44):
- ARSG (arylsulfatase G)
- ASIC1 (acid sensing ion channel subunit 1)
- ASIC4 (acid sensing ion channel subunit family member 4)
- BCL6 (BCL6 transcription repressor)
- CHRNA9 (cholinergic receptor nicotinic alpha 9 subunit)
- CHRND (cholinergic receptor nicotinic delta subunit)
- COPS5 (COP9 signalosome subunit 5)
- DLK2 (delta like non-canonical Notch ligand 2)
- DNAJC3 (DnaJ heat shock protein family (Hsp40) member C3)
- EIF2AK3 (eukaryotic translation initiation factor 2 alpha kinase 3)
- EIF2S1 (eukaryotic translation initiation factor 2 subunit alpha)
- FOXK1 (forkhead box K1)
- FOXK2 (forkhead box K2)
- GLT8D2 (glycosyltransferase 8 domain containing 2)
- GRIA3 (glutamate ionotropic receptor AMPA type subunit 3)
- HLA-DRB1 (major histocompatibility complex, class II, DR beta 1)
- HSP90AA1 (heat shock protein 90 alpha family class A member 1)
- HSP90B1 (heat shock protein 90 beta family member 1)
- HSPA5 (heat shock protein family A (Hsp70) member 5)
- IKBKB (inhibitor of nuclear factor kappa B kinase subunit beta)
- ILF2 (interleukin enhancer binding factor 2)
- ILF3 (interleukin enhancer binding factor 3)
- NCEH1 (neutral cholesterol ester hydrolase 1)
- NEK4 (NIMA related kinase 4)
- NFE2L2 (NFE2 like bZIP transcription factor 2)
- P2RX2 (purinergic receptor P2X 2)
- PCDH20 (protocadherin 20)
- PCDHA12 (protocadherin alpha 12)
- PCDHA4 (protocadherin alpha 4)
- PCDHB11 (protocadherin beta 11)
- PCDHGB4 (protocadherin gamma subfamily B, 4)
- PLGRKT (plasminogen receptor with a C-terminal lysine)
- RHBDL3 (rhomboid like 3)
- RPN2 (ribophorin II)
- SCN3B (sodium voltage-gated channel beta subunit 3)
- SFTPC (surfactant protein C)
- SLC26A3 (solute carrier family 26 member 3)
- SUZ12 (SUZ12 polycomb repressive complex 2 subunit)
- TCTN3 (tectonic family member 3)
- TGIF2LY (TGFB induced factor homeobox 2 like Y-linked)
- TMEM216 (transmembrane protein 216)
- TMPRSS3 (transmembrane serine protease 3)
- TRAF1 (TNF receptor associated factor 1)
- VAPA (VAMP associated protein A)
